regulation of response to drug
Mus musculus, miEAA, miRPathDB GO Biological process mature

microRNAs (2):
mmu-miR-142a-5p, mmu-miR-186-5p
